# negative regulation of regulatory T cell differentiation

Organism: Sus scrofa
Source: Gene Ontology annotations
Aspect: biological process
Evidence codes: IBA biological aspect of ancestor; IEA electronic annotation; ISS sequence or structural similarity

Any process that stops, prevents, or reduces the rate of differentiation of regulatory T cells.

Genes annotated directly (4):
- CTLA4 (cytotoxic T-lymphocyte associated protein 4): involved in, IBA; IEA
- IRF1 (interferon regulatory factor 1): involved in, ISS; IEA
- LAG3 (lymphocyte activating 3): involved in, IEA
- MDK (midkine): involved in, IEA

Identifier: GO:0045590
Synonyms: down regulation of regulatory T cell differentiation; down-regulation of regulatory T cell differentiation; downregulation of regulatory T cell differentiation; negative regulation of regulatory T lymphocyte differentiation; negative regulation of regulatory T-cell differentiation; negative regulation of regulatory T-lymphocyte differentiation
Parent terms: is a negative regulation of T cell differentiation; is a regulation of regulatory T cell differentiation
Regulates: negatively regulates regulatory T cell differentiation
